Organism: Bos taurus
Source: Gene Ontology annotations
Aspect: biological process
Evidence codes: IEA electronic annotation

Genes annotated directly (3):
- AKT1 (AKT serine/threonine kinase 1): involved in, IEA
- RTN4 (reticulon 4): involved in, IEA
- DDRGK1 (DDRGK domain containing 1): involved in, IEA

GO term: positive regulation of protein localization to endoplasmic reticulum
Any process that activates or increases the frequency, rate or extent of protein localization to endoplasmic reticulum.
Identifier: GO:1905552
Synonyms: positive regulation of protein localisation in endoplasmic reticulum; positive regulation of protein localization in endoplasmic reticulum; positive regulation of protein localization in ER; up regulation of protein localisation in endoplasmic reticulum; up regulation of protein localization in endoplasmic reticulum; up regulation of protein localization in ER
Parent terms: is a positive regulation of protein localization; is a regulation of protein localization to endoplasmic reticulum
Regulates: positively regulates protein localization to endoplasmic reticulum
